Organism: Homo sapiens
Source: Enrichr library Rummagene transcription factors
Set type: gene sets mined from supplementary tables of open-access papers
Resource: https://rummagene.com/

Genes (22):
- ATAD2 (ATPase family AAA domain containing 2)
- BAZ1A (bromodomain adjacent to zinc finger domain 1A)
- BAZ1B (bromodomain adjacent to zinc finger domain 1B)
- BAZ2A (bromodomain adjacent to zinc finger domain 2A)
- BAZ2B (bromodomain adjacent to zinc finger domain 2B)
- BPTF (bromodomain PHD finger transcription factor)
- BRD1 (bromodomain containing 1)
- BRD2 (bromodomain containing 2)
- BRD3 (bromodomain containing 3)
- BRD4 (bromodomain containing 4)
- BRD7 (bromodomain containing 7)
- BRD9 (bromodomain containing 9)
- BRDT (bromodomain testis associated)
- BRPF1 (bromodomain and PHD finger containing 1)
- BRPF3 (bromodomain and PHD finger containing 3)
- BRWD3 (bromodomain and WD repeat domain containing 3)
- CECR2 (CECR2 histone acetyl-lysine reader)
- CREBBP (CREB binding lysine acetyltransferase)
- EP300 (EP300 lysine acetyltransferase)
- KAT2A (lysine acetyltransferase 2A)
- KMT2A (lysine methyltransferase 2A)
- PBRM1 (polybromo 1)

Gene list: PMC3326523-main.pdf-1-ASH1L ASH1L
Study: PMC3326523
